nci-h661 cell
Homo sapiens, Harmonizome dataset TISSUES Text-mining Tissue Protein Expression Evidence Scores

Non-small cell lung cancer cell line. (BRENDA Tissue and Enzyme Source Ontology, BTO_0003013)

Set type: tissue
Association: protein-tissue associations from automated text-mining of biomedical literature
Measurement: association by text-mining

Genes (13):
- GPR162 (G protein-coupled receptor 162)
- AURKB (aurora kinase B)
- NQO1 (NAD(P)H quinone dehydrogenase 1)
- XIAP (X-linked inhibitor of apoptosis)
- ABCG2 (ATP binding cassette subfamily G member 2 (JR blood group))
- PROM1 (prominin 1)
- CDK4 (cyclin dependent kinase 4)
- HDAC9 (histone deacetylase 9)
- ABCB1 (ATP binding cassette subfamily B member 1)
- PARP1 (poly(ADP-ribose) polymerase 1)
- TP53 (tumor protein p53)
- NOTCH1 (notch receptor 1)
- CCND1 (cyclin D1)
